Integrin alpha-1 (VLA-1)
Therapeutic Target Database, clinical trial target

Gene: ITGA1
Synonyms: Laminin and collagen receptor; Integrin alpha1; ITGA1; CD49a; CD49 antigenlike family member A
Class: Integrin
Function: Integrin alpha-1/beta-1 is a receptor for laminin and collagen. It recognizes the proline-hydroxylated sequence G-F-P-G- E-R in collagen. Involved in anchorage-dependent, negative regulation of EGF-stimulated cell growth.

Drugs by highest clinical status
Phase 2: SAN-300 (antagonist)
